positive regulation of calcium ion transport
Mus musculus, Gene Ontology annotations

Any process that activates or increases the frequency, rate or extent of the directed movement of calcium ions into, out of or within a cell, or between cells, by means of some agent such as a transporter or pore.

Identifier: GO:0051928
Synonyms: positive regulation of calcium transport; up regulation of calcium ion transport; up-regulation of calcium ion transport; upregulation of calcium ion transport
Parent terms: is a positive regulation of monoatomic ion transport; is a regulation of calcium ion transport
Regulates: positively regulates calcium ion transport
Child terms with annotated genes: positive regulation of calcium ion import (32); positive regulation of store-operated calcium entry (1); positive regulation of calcium ion import into sarcoplasmic reticulum (2); positive regulation of calcium ion transmembrane transport (71)
Aspect: biological process
Evidence codes: IDA direct assay; IEA electronic annotation; IGI genetic interaction; IMP mutant phenotype; ISO sequence orthology; ISS sequence or structural similarity

Genes annotated directly (14):
- Ank2 (ankyrin 2, brain): involved in, IMP PMID:18832177
- Atp2b1 (ATPase, Ca++ transporting, plasma membrane 1): involved in, IMP PMID:26392310
- Atp2b2 (ATPase, Ca++ transporting, plasma membrane 2): acts upstream of or within, IMP PMID:17823248
- Camk2a (calcium/calmodulin-dependent protein kinase II alpha): acts upstream of or within, IMP (occurs in heart; occurs in mitochondrion) PMID:23051746
- Ccl3 (C-C motif chemokine ligand 3): involved in, ISS
- Cracr2a (calcium release activated channel regulator 2A): acts upstream of or within, IGI with Orai1 PMID:20418871 | involved in, ISS; IEA; ISO
- F2r (coagulation factor II thrombin receptor): involved in, ISS; ISO
- Ffar1 (free fatty acid receptor 1): involved in, IDA PMID:24130766; IEA; ISO
- Homer1 (homer scaffolding protein 1): acts upstream of or within, IMP PMID:18268005
- Jak3 (Janus kinase 3): involved in, ISS; ISO
- Orai1 (ORAI calcium release-activated calcium modulator 1): involved in, ISS; IEA; ISO
- Stim2 (stromal interaction molecule 2): involved in, ISS; IEA; ISO
- Trpc6 (transient receptor potential cation channel, subfamily C, member 6): acts upstream of or within, ISO PMID:10998353
- Wfs1 (wolframin ER transmembrane glycoprotein): involved in, ISS; IEA; ISO

Genes annotated directly: involved in, ISO (11):
- Aqp2 (aquaporin 2)
- Itpr1 (inositol 1,4,5-trisphosphate receptor 1)
- Cldn16 (claudin 16)
- Ccr1 (C-C motif chemokine receptor 1)
- Ednra (endothelin receptor type A)
- Arrb2 (arrestin, beta 2)
- Ccr1l1 (C-C motif chemokine receptor 1 like 1)
- Lilra5 (leukocyte immunoglobulin-like receptor, subfamily A (with TM domain), member 5)
- Mylk (myosin, light polypeptide kinase)
- Creb3 (cAMP responsive element binding protein 3)
- Oga (O-GlcNAcase)

Genes annotated directly: involved in, ISO; IEA (4):
Hcrt, Lpar3, Mchr1, Tspo

Genes annotated directly: involved in, IEA; ISO (4):
Cacna1d, Cacnb2, Ccl5, Wnk3

Further genes annotated to more specific terms (86):
- Abl1 (Abl proto-oncogene 1, non-receptor tyrosine kinase)
- Adcyap1r1 (adenylate cyclase activating polypeptide 1 receptor 1)
- Adrb1 (adrenergic receptor, beta 1)
- Adrb2 (adrenergic receptor, beta 2)
- Agtr1a (angiotensin II receptor, type 1a)
- Akap5 (A kinase anchor protein 5)
- Akap6 (A kinase anchor protein 6)
- Aplnr (apelin receptor)
- Asph (aspartate-beta-hydroxylase)
- Atp2a1 (ATPase, Ca++ transporting, cardiac muscle, fast twitch 1)
- Atp2c2 (ATPase, Ca++ transporting, type 2C, member 2)
- Bak1 (BCL2-antagonist/killer 1)
- Bax (BCL2-associated X protein)
- Bdkrb1 (bradykinin receptor, beta 1)
- Bmp4 (bone morphogenetic protein 4)
- Cacna1c (calcium channel, voltage-dependent, L type, alpha 1C subunit)
- Capn3 (calpain 3)
- Cask (calcium/calmodulin dependent serine protein kinase)
- Casq1 (calsequestrin 1)
- Casr (calcium-sensing receptor)
- Cav1 (caveolin 1, caveolae protein)
- Ccl2 (C-C motif chemokine ligand 2)
- Cd19 (CD19 antigen)
- Cd4 (CD4 antigen)
- Cemip (cell migration inducing protein, hyaluronan binding)
- Clec4b1 (C-type lectin domain family 4, member b1)
- Crh (corticotropin releasing hormone)
- Cx3cl1 (C-X3-C motif chemokine ligand 1)
- Cxcl10 (C-X-C motif chemokine ligand 10)
- Cxcl12 (C-X-C motif chemokine ligand 12)
- Cxcl9 (C-X-C motif chemokine ligand 9)
- Cxcr3 (C-X-C motif chemokine receptor 3)
- Cxcr4 (C-X-C motif chemokine receptor 4)
- Drd1 (dopamine receptor D1)
- Dspp (dentin sialophosphoprotein)
- F2 (coagulation factor II)
- F2rl3 (F2R like thrombin or trypsin receptor 3)
- G6pd2 (glucose-6-phosphate dehydrogenase 2)
- G6pdx (glucose-6-phosphate dehydrogenase X-linked)
- Gcg (glucagon)
- Gimap3 (GTPase, IMAP family member 3)
- Gimap5 (GTPase, IMAP family member 5)
- Gjc2 (gap junction protein, gamma 2)
- Gper1 (G protein-coupled estrogen receptor 1)
- Gpr39 (G protein-coupled receptor 39)
- Grin1 (glutamate receptor, ionotropic, NMDA1 (zeta 1))
- Grm6 (glutamate receptor, metabotropic 6)
- Gsto1 (glutathione S-transferase omega 1)
- Il13 (interleukin 13)
- Isl1 (ISL1 transcription factor, LIM/homeodomain)
- Lgals3 (lectin, galactose binding, soluble 3)
- Lhcgr (luteinizing hormone/choriogonadotropin receptor)
- Ms4a1 (membrane-spanning 4-domains, subfamily A, member 1)
- Npsr1 (neuropeptide S receptor 1)
- Ntsr1 (neurotensin receptor 1)
- P2rx1 (purinergic receptor P2X, ligand-gated ion channel, 1)
- P2rx4 (purinergic receptor P2X, ligand-gated ion channel 4)
- P2rx5 (purinergic receptor P2X, ligand-gated ion channel, 5)
- P2rx7 (purinergic receptor P2X, ligand-gated ion channel, 7)
- P2ry6 (pyrimidinergic receptor P2Y, G-protein coupled, 6)
- Pdgfb (platelet derived growth factor subunit B)
- Pdgfrb (platelet derived growth factor receptor, beta polypeptide)
- Pdpk1 (3-phosphoinositide dependent protein kinase 1)
- Plcg1 (phospholipase C, gamma 1)
- Plp1 (proteolipid protein (myelin) 1)
- Ppp3ca (protein phosphatase 3, catalytic subunit, alpha isoform)
- Ppp3cb (protein phosphatase 3, catalytic subunit, beta isoform)
- Ppp3cc (protein phosphatase 3, catalytic subunit, gamma isoform)
- Ppp3r1 (protein phosphatase 3, regulatory subunit B, alpha isoform (calcineurin B, type I))
- Ppp3r2 (protein phosphatase 3, regulatory subunit B, alpha isoform (calcineurin B, type II))
- Ptgdr2 (prostaglandin D2 receptor 2)
- Rapgef3 (Rap guanine nucleotide exchange factor (GEF) 3)
- Serpine1 (serine (or cysteine) peptidase inhibitor, clade E, member 1)
- Snca (synuclein, alpha)
- Sri (sorcin)
- Stc1 (stanniocalcin 1)
- Strit1 (small transmembrane regulator of ion transport 1)
- Thy1 (thymus cell antigen 1, theta)
- Trdn (triadin)
- Trpc1 (transient receptor potential cation channel, subfamily C, member 1)
- Trpc3 (transient receptor potential cation channel, subfamily C, member 3)
- Trpc4 (transient receptor potential cation channel, subfamily C, member 4)
- Trpv2 (transient receptor potential cation channel, subfamily V, member 2)
- Trpv3 (transient receptor potential cation channel, subfamily V, member 3)
- Ucn (urocortin)
- Xcl1 (chemokine (C motif) ligand 1)
